Organism: Homo sapiens
Source: Gene Ontology annotations
Aspect: cellular component
Evidence codes: IDA direct assay; IEA electronic annotation

Genes annotated directly (5):
- CAMK1G (calcium/calmodulin dependent protein kinase IG): part of, IEA
- CAMK2A (calcium/calmodulin dependent protein kinase II alpha): part of, IDA PMID:20668654; IDA PMID:28130356; IEA
- CAMK2B (calcium/calmodulin dependent protein kinase II beta): part of, IDA PMID:20668654; IEA
- CAMK2D (calcium/calmodulin dependent protein kinase II delta): part of, IDA PMID:20668654; IEA
- CAMK2G (calcium/calmodulin dependent protein kinase II gamma): part of, IDA PMID:20668654; IEA

GO term: calcium- and calmodulin-dependent protein kinase complex
An enzyme complex which in eukaryotes is composed of four different chains: alpha, beta, gamma, and delta. The different isoforms assemble into homo- or heteromultimeric holoenzymes composed of 8 to 12 subunits. Catalyzes the phosphorylation of proteins to O-phosphoproteins.
Identifier: GO:0005954
Synonyms: calcium/calmodulin-dependent protein kinase complex; CAMK2
Parent terms: is a intracellular protein-containing complex; is a catalytic complex
